# negative regulation of cytoskeleton organization

Organism: Escherichia coli K-12
Source: Gene Ontology annotations
Aspect: biological process
Evidence codes: IMP mutant phenotype

Any process that stops, prevents, or reduces the frequency, rate or extent of the formation, arrangement of constituent parts, or disassembly of cytoskeletal structures.

Genes annotated directly (1):
- cbtA (cytoskeleton-binding toxin CbtA): acts upstream of or within, IMP PMID:28931012

Identifier: GO:0051494
Synonyms: down regulation of cytoskeleton organization; down-regulation of cytoskeleton organization; downregulation of cytoskeleton organization; negative regulation of cytoskeleton organisation
Parent terms: is a negative regulation of organelle organization; is a regulation of cytoskeleton organization
Regulates: negatively regulates cytoskeleton organization
